GO term: chondrocyte development
Species: Gallus gallus
Database: Gene Ontology annotations
Description: The process whose specific outcome is the progression of a chondrocyte over time, from its commitment to its mature state. Chondrocyte development does not include the steps involved in committing a chondroblast to a chondrocyte fate.
Identifier: GO:0002063
Parent terms: is a cell development; part of chondrocyte differentiation
Child terms with annotated genes: chondrocyte hypertrophy (5); chondrocyte development involved in endochondral bone morphogenesis (5)
Aspect: biological process
Evidence codes: IEA electronic annotation; IMP mutant phenotype

Genes annotated directly (1):
- BMPR1B (bone morphogenetic protein receptor type 1B): involved in, IMP PMID:9442116

Genes annotated directly: involved in, IEA (4):
A0A8V0ZYL9, BMPR2, SULF1, SULF2

Shown not to apply (1):
- BMPR1A (bone morphogenetic protein receptor type 1A): involved in, IMP PMID:9442116

Further genes annotated to more specific terms (5):
- EXFABP (extracellular fatty acid-binding protein)
- CTDSPL2 (CTD small phosphatase like 2)
- SHH (sonic hedgehog)
- TSKU (tsukushi, small leucine rich proteoglycan)
- SOX9 (SRY-box 9)
